GO term: phosphatase activator activity
Species: Schizosaccharomyces pombe
Database: Gene Ontology annotations
Description: Binds to and increases the activity of a phosphatase.
Identifier: GO:0019211
Parent terms: is a enzyme activator activity; is a phosphatase regulator activity
Child terms with annotated genes: protein phosphatase activator activity (10); mRNA phosphatase activator activity (3)
Aspect: molecular function
Evidence codes: IDA direct assay; IEA electronic annotation

Genes annotated directly (3):
- cnb1 (calcineurin regulatory subunit B): enables, IDA (has input ppb1) PMID:15657058
- ypa1 (type 2A protein phosphatase regulator): enables, IEA
- ypa2 (serine/threonine-protein phosphatase 2A activator 2): enables, IEA

Further genes annotated to more specific terms (11):
dcp1 edc1 ekc1 pab1 par1 par2 psy2 sds22 sum2 tfg1 tip41
